Organism: Xenopus laevis
Source: Gene Ontology annotations
Aspect: molecular function
Evidence codes: ISS sequence or structural similarity

Genes annotated directly (1):
- kdm2b.L (lysine (K)-specific demethylase 2B L homeolog): enables, ISS

GO term: unmethylated CpG binding
Binding to uan nmethylated CpG motif. Unmethylated CpG dinucleotides are often associated with gene promoters.
Identifier: GO:0045322
Parent terms: is a sequence-specific DNA binding
